blastocyst
Homo sapiens, Harmonizome dataset GeneRIF Biological Term Annotations

The modified blastula of a placental mammal. (BRENDA Tissue and Enzyme Source Ontology, BTO_0001099)

Set type: biological term
Association: gene-biological term associations from literature-supported statements describing functions of genes
Measurement: association by literature curation

Genes (32):
VEGFA, PCSK5, KCNQ1OT1, BMP2, CCR5, NANOG, HOXA10, VEZT, PLCZ1, DLL4, CXCR4, HLA-G, GATA6, IL6ST, HBEGF, AKT1, LIF, TRO, MCAM, STAT3, DPP4, CGB3, FN1, INHBE, INHBC,
HPRT1, POU5F1, CXCR1, LIFR, VASP, KCNN3, CCR2
